PMC10134333-CAM4-12-8445-s002.docx-0-AKT2 AKT2
Homo sapiens, Enrichr library Rummagene kinases

Study: PMC10134333
Set type: gene sets mined from supplementary tables of open-access papers
Resource: https://rummagene.com/

Genes (20):
- ATM (ATM serine/threonine kinase)
- BRIP1 (BRCA1 interacting DNA helicase 1)
- CDC73 (cell division cycle 73)
- CRLF2 (cytokine receptor like factor 2)
- DNMT3A (DNA methyltransferase 3 alpha)
- ERCC5 (ERCC excision repair 5, endonuclease)
- FBXO11 (F-box protein 11)
- GATA1 (GATA binding protein 1)
- H3-3A (H3.3 histone A)
- H3-5 (H3.5 histone)
- IL6ST (interleukin 6 cytokine family signal transducer)
- KLF6 (KLF transcription factor 6)
- MDM2 (MDM2 proto-oncogene)
- MUTYH (mutY DNA glycosylase)
- NOTCH2 (notch receptor 2)
- PIK3CA (phosphatidylinositol-4,5-bisphosphate 3-kinase catalytic subunit alpha)
- PTPN11 (protein tyrosine phosphatase non-receptor type 11)
- SLC7A8 (solute carrier family 7 member 8)
- SUFU (SUFU negative regulator of hedgehog signaling)
- U2AF1 (U2 small nuclear RNA auxiliary factor 1)
